Transcription factor: Six2 (sine oculis-related homeobox 2)
Species: Mus musculus
Database: TransmiR v3, ChIP-seq

Level 1: binding at a predicted promoter (115):
mmu-let-7a-2, mmu-mir-100, mmu-mir-101c, mmu-mir-103-2, mmu-mir-106b, mmu-mir-10a, mmu-mir-1191b, mmu-mir-12181, mmu-mir-12191, mmu-mir-12192, mmu-mir-12193, mmu-mir-12196, mmu-mir-12201, mmu-mir-12203, mmu-mir-1231, mmu-mir-125b-1, mmu-mir-129-1, mmu-mir-135b, mmu-mir-138-2, mmu-mir-187, mmu-mir-188, mmu-mir-1893, mmu-mir-1901, mmu-mir-1902, mmu-mir-1907,
mmu-mir-190b, mmu-mir-1945, mmu-mir-196b, mmu-mir-1970c, mmu-mir-199a-2, mmu-mir-208b, mmu-mir-214, mmu-mir-21c, mmu-mir-25, mmu-mir-3058, mmu-mir-3074-1, mmu-mir-3080, mmu-mir-3095, mmu-mir-30a, mmu-mir-3102, mmu-mir-3105, mmu-mir-335, mmu-mir-345, mmu-mir-3471-1, mmu-mir-3473d, mmu-mir-3473f, mmu-mir-362, mmu-mir-378c, mmu-mir-3965, mmu-mir-455,
mmu-mir-466j, mmu-mir-486a, mmu-mir-496b, mmu-mir-497b, mmu-mir-500, mmu-mir-501, mmu-mir-504, mmu-mir-5098, mmu-mir-5104b, mmu-mir-5106, mmu-mir-5124a, mmu-mir-5135, mmu-mir-532, mmu-mir-5616, mmu-mir-5621, mmu-mir-615, mmu-mir-6236, mmu-mir-6339, mmu-mir-6345, mmu-mir-6346, mmu-mir-6356, mmu-mir-6369, mmu-mir-6374, mmu-mir-6896, mmu-mir-6901,
mmu-mir-6902, mmu-mir-692-2, mmu-mir-6935, mmu-mir-6938, mmu-mir-6940, mmu-mir-6945, mmu-mir-6948, mmu-mir-6951, mmu-mir-6956, mmu-mir-6963, mmu-mir-6992, mmu-mir-6994, mmu-mir-7001, mmu-mir-7006, mmu-mir-7023, mmu-mir-7025, mmu-mir-7026, mmu-mir-703, mmu-mir-7044, mmu-mir-7045, mmu-mir-7048, mmu-mir-7056, mmu-mir-7057, mmu-mir-7090, mmu-mir-711,
mmu-mir-7221, mmu-mir-7222, mmu-mir-7227, mmu-mir-7230, mmu-mir-7668, mmu-mir-7670, mmu-mir-7689, mmu-mir-8110, mmu-mir-8112, mmu-mir-8119, mmu-mir-8120, mmu-mir-873a, mmu-mir-876, mmu-mir-93, mmu-mir-9768

Level 2: binding at a promoter supported by high-throughput data (136):
mmu-let-7e, mmu-mir-1198, mmu-mir-1247, mmu-mir-125a, mmu-mir-130a, mmu-mir-153, mmu-mir-181a-2, mmu-mir-181b-2, mmu-mir-1839, mmu-mir-1895, mmu-mir-1898, mmu-mir-1931, mmu-mir-1942, mmu-mir-1943, mmu-mir-1950, mmu-mir-1958, mmu-mir-1960, mmu-mir-1964, mmu-mir-196a-2, mmu-mir-199b, mmu-mir-207, mmu-mir-210, mmu-mir-219b, mmu-mir-23b, mmu-mir-24-1,
mmu-mir-26a-2, mmu-mir-26b, mmu-mir-27b, mmu-mir-28a, mmu-mir-3075, mmu-mir-3084-1, mmu-mir-3092, mmu-mir-3094, mmu-mir-30c-1, mmu-mir-30e, mmu-mir-3108, mmu-mir-3154, mmu-mir-32, mmu-mir-326, mmu-mir-33, mmu-mir-378a, mmu-mir-3967, mmu-mir-466q, mmu-mir-5113, mmu-mir-5114, mmu-mir-5123, mmu-mir-5125, mmu-mir-5130, mmu-mir-546, mmu-mir-5617,
mmu-mir-5623, mmu-mir-6387, mmu-mir-6402, mmu-mir-6405, mmu-mir-6418, mmu-mir-652, mmu-mir-6769b, mmu-mir-681, mmu-mir-6898, mmu-mir-6903, mmu-mir-6904, mmu-mir-6905, mmu-mir-6906, mmu-mir-691, mmu-mir-6910, mmu-mir-6913, mmu-mir-6916, mmu-mir-6917, mmu-mir-692-1, mmu-mir-6920, mmu-mir-6921, mmu-mir-6922, mmu-mir-693, mmu-mir-6931, mmu-mir-6934,
mmu-mir-6943, mmu-mir-6952, mmu-mir-6958, mmu-mir-6962, mmu-mir-6964, mmu-mir-6966, mmu-mir-6967-1, mmu-mir-6967-2, mmu-mir-6979, mmu-mir-6986, mmu-mir-6988, mmu-mir-6995, mmu-mir-6997, mmu-mir-6998, mmu-mir-7000, mmu-mir-7002, mmu-mir-7008, mmu-mir-7013, mmu-mir-7016, mmu-mir-7017, mmu-mir-702, mmu-mir-7020, mmu-mir-7028, mmu-mir-7030, mmu-mir-7033,
mmu-mir-7037, mmu-mir-7038, mmu-mir-704, mmu-mir-7040, mmu-mir-7046, mmu-mir-7050, mmu-mir-7051, mmu-mir-7052, mmu-mir-7054, mmu-mir-706, mmu-mir-7064, mmu-mir-707, mmu-mir-7071, mmu-mir-7081, mmu-mir-7082, mmu-mir-709, mmu-mir-7115, mmu-mir-7118, mmu-mir-7225, mmu-mir-7236, mmu-mir-7237, mmu-mir-7243, mmu-mir-760, mmu-mir-761, mmu-mir-7655,
mmu-mir-7661, mmu-mir-7663, mmu-mir-7664, mmu-mir-7675, mmu-mir-7687, mmu-mir-8093, mmu-mir-8102, mmu-mir-8108, mmu-mir-874, mmu-mir-879, mmu-mir-99b
